Disease: hyperandrogenism
Species: Danio rerio
Database: Alliance of Genome Resources disease annotations
Description: A condition caused by the excessive secretion of ANDROGENS from the ADRENAL CORTEX; the OVARIES; or the TESTES. The clinical significance in males is negligible. In women, the common manifestations are HIRSUTISM and VIRILISM as seen in patients with POLYCYSTIC OVARY SYNDROME and ADRENOCORTICAL HYPERFUNCTION.
Identifier: DOID:11613
Synonyms: hyperandrogenization syndrome
Parent terms: is a disorder of sexual development; is a Adrenogenital Syndrome; is a 46, XX Disorders of Sex Development
Child terms with annotated genes: cortisone reductase deficiency (2); Mullerian aplasia and hyperandrogenism (2)
Evidence codes: IEA electronic annotation; TAS traceable author statement

Associated genes (3):
- il6st (interleukin 6 cytokine family signal transduce): implicated via orthology, IEA based on IL6ST (Hsa)
- pomca (proopiomelanocortin a): implicated, TAS (ihb408) PMID:31237951
- pparg (peroxisome proliferator-activated receptor gamma): marker via orthology, IEA based on Pparg (Rno)

Further genes annotated to more specific terms (4):
h6pd, hsd11b1la, wnt4, wnt4b
